Relations of Homo sapiens ERF in curated interaction databases, through Pathway Commons

ERF interacts with AMZ1 (BioGRID) [PMID 33961781]; ANTXR1 (IntAct/BioGRID) [PMID 26186194, 28514442, 33961781]; AOC3 (IntAct/BioGRID) [PMID 28514442, 33961781]; ASB3 (IntAct/BioGRID) [PMID 28514442, 33961781]; ATG7 (BioGRID) [PMID 33961781]; B4GALT2 (BioGRID) [PMID 33961781]; BBS7 (BioGRID) [PMID 33961781]; BRD1 (BioGRID) [PMID 31753913]; C1QTNF9B (BioGRID) [PMID 33961781]; C1orf54 (BioGRID) [PMID 33961781]; CCAR2 (BioGRID) [PMID 32152128]; CCT8L2 (BioGRID) [PMID 33961781]; CDC16 (IntAct/BioGRID) [PMID 28514442, 33961781]; CDH23 (BioGRID) [PMID 33961781]; CIAO2A (BioGRID) [PMID 33961781]; CRYBG2 (BioGRID) [PMID 33961781]; CSF2 (IntAct) [PMID 33179750]; CSN1S1 (IntAct/BioGRID) [PMID 28514442, 33961781]; CSNK1A1 (IntAct/BioGRID/HPRD) [PMID 12062430]; D2HGDH (BioGRID) [PMID 33961781]; DCAF7 (IntAct/BioGRID) [PMID 28514442, 33961781]; DDX20 (BioGRID) [PMID 17525531]; DNAI2 (BioGRID) [PMID 33961781]; DNAJB8 (BioGRID) [PMID 33961781]; ECEL1 (BioGRID) [PMID 33961781].
ERF interacts with EEF1AKMT3 (BioGRID) [PMID 33961781]; EIF4ENIF1 (IntAct/BioGRID) [PMID 27173435]; EPHB2 (HPRD) [PMID 10330152]; ETV4 (BioGRID) [PMID 33961781]; F9 (BioGRID) [PMID 33961781]; GUSBP5 (BioGRID) [PMID 33961781]; H4C1 (BioGRID) [PMID 30804502]; H4C11 (BioGRID) [PMID 30804502]; H4C12 (BioGRID) [PMID 30804502]; H4C13 (BioGRID) [PMID 30804502]; H4C14 (BioGRID) [PMID 30804502]; H4C15 (BioGRID) [PMID 30804502]; H4C16 (BioGRID) [PMID 30804502]; H4C2 (BioGRID) [PMID 30804502]; H4C3 (BioGRID) [PMID 30804502]; H4C4 (BioGRID) [PMID 30804502]; H4C5 (BioGRID) [PMID 30804502]; H4C6 (BioGRID) [PMID 30804502]; H4C8 (BioGRID) [PMID 30804502]; H4C9 (BioGRID) [PMID 30804502]; HELZ (IntAct/BioGRID) [PMID 27173435]; HES6 (BioGRID) [PMID 33961781]; HMGB1 (HPRD) [PMID 11748221]; HNRNPH1 (BioGRID) [PMID 26760575]; HSPB8 (BioGRID) [PMID 33961781].
ERF interacts with IFNL1 (IntAct) [PMID 33179750]; IL13RA2 (IntAct/BioGRID) [PMID 28514442, 33961781]; IL17B (BioGRID) [PMID 33961781]; IL23A (IntAct) [PMID 33179750]; INF2 (BioGRID) [PMID 33961781]; ITLN1 (BioGRID) [PMID 33961781]; KHDC1 (BioGRID) [PMID 33961781]; KLF15 (IntAct/BioGRID) [PMID 35016035, 35140242]; KLHL34 (BioGRID) [PMID 33961781]; LCN6 (BioGRID) [PMID 33961781]; LYPD4 (BioGRID) [PMID 33961781]; MAP2K2 (BioGRID) [PMID 33961781]; MAPK1 (IntAct/BioGRID/HPRD) [PMID 10330152, 31980649, 33961781, 34591642]; MAPK14 (IntAct/BioGRID) [PMID 26186194, 28514442, 33961781]; MAPK3 (IntAct/BioGRID) [PMID 32707033, 33961781]; MARF1 (IntAct/BioGRID) [PMID 27173435]; MATN4 (BioGRID) [PMID 33961781]; MCRS1 (IntAct/BioGRID) [PMID 32296183]; MEOX2 (BioGRID) [PMID 32296183]; METTL25B (BioGRID) [PMID 33961781]; NAAA (IntAct/BioGRID) [PMID 26186194, 28514442, 33961781]; NISCH (IntAct/BioGRID) [PMID 27173435]; NPAS1 (BioGRID) [PMID 33961781]; NUP43 (BioGRID) [PMID 37689310]; OLFM4 (IntAct/BioGRID) [PMID 26186194, 28514442, 33961781].
ERF interacts with OLFML2B (BioGRID) [PMID 33961781]; P4HA2 (IntAct/BioGRID) [PMID 28514442]; PAGE5 (BioGRID) [PMID 33961781]; PAN2 (IntAct/BioGRID) [PMID 27173435]; PAXIP1 (BioGRID) [PMID 22990118]; PCDHB11 (IntAct/BioGRID) [PMID 28514442, 33961781]; PDCD1 (BioGRID) [PMID 33961781]; PLEKHG7 (BioGRID) [PMID 33961781]; PPARD (BioGRID) [PMID 33961781]; PPP2R2B (BioGRID) [PMID 33961781]; PRMT2 (IntAct/BioGRID) [PMID 26186194, 28514442, 33961781]; PRSS8 (BioGRID) [PMID 33961781]; PTH2R (BioGRID) [PMID 33961781]; PUS7 (BioGRID) [PMID 33961781]; RHOU (BioGRID) [PMID 26598620]; RNF113A (BioGRID) [PMID 35819319]; S100B (BioGRID) [PMID 33961781]; SDF4 (IntAct/BioGRID) [PMID 26186194, 28514442, 33961781]; SEC16A (IntAct/BioGRID) [PMID 26496610]; SEL1L3 (BioGRID) [PMID 33961781]; SENP3 (BioGRID) [PMID 33961781]; SERPINA7 (BioGRID) [PMID 26186194, 33961781]; SGTB (IntAct/BioGRID) [PMID 26496610]; SOWAHA (IntAct/BioGRID) [PMID 27173435]; SPOP (BioGRID) [PMID 26344095].
ERF interacts with SSR2 (BioGRID) [PMID 33961781]; SULT1C4 (BioGRID) [PMID 33961781]; TBL1X (BioGRID) [PMID 33961781]; TBL1XR1 (BioGRID) [PMID 33961781]; TBL1Y (BioGRID) [PMID 33961781]; TLE5 (IntAct/BioGRID) [PMID 32296183]; TMEM106A (BioGRID) [PMID 33961781]; TNFSF14 (IntAct) [PMID 33179750]; TRIM23 (BioGRID) [PMID 35844135]; TUBGCP5 (BioGRID) [PMID 33961781]; UBXN6 (BioGRID) [PMID 33961781]; WRAP53 (BioGRID) [PMID 33961781]; XCL2 (IntAct) [PMID 33179750]; XPO1 (BioGRID/HPRD) [PMID 14729966, 26673895]; XPOT (BioGRID) [PMID 35271311]; XRCC5 (IntAct/BioGRID) [PMID 26496610]; ZNG1A (IntAct/BioGRID) [PMID 26186194, 28514442, 33961781]; ZNG1B (BioGRID) [PMID 33961781]; ZRANB1 (IntAct/BioGRID) [PMID 32296183, 35944360].